Organism: Mus musculus
Source: miEAA, miRWalk Organs mature

microRNAs (2):
mmu-miR-206-3p, mmu-miR-21a-5p

microRNA set: Gap Junctions
